# positive regulation of vascular associated smooth muscle cell dedifferentiation

Organism: Sus scrofa
Source: Gene Ontology annotations
Aspect: biological process
Evidence codes: IEA electronic annotation

Any process that activates or increases the frequency, rate or extent of vascular smooth muscle cell dedifferentiation.

Genes annotated directly (1):
- PDGFB (platelet derived growth factor subunit B): involved in, IEA

Identifier: GO:1905176
Synonyms: positive regulation of vascular smooth muscle cell dedifferentiation; up regulation of vascular smooth muscle cell dedifferentiation; up-regulation of vascular smooth muscle cell dedifferentiation; upregulation of vascular smooth muscle cell dedifferentiation
Parent terms: is a positive regulation of cellular process; is a positive regulation of developmental process; is a regulation of vascular associated smooth muscle cell dedifferentiation
Regulates: positively regulates vascular associated smooth muscle cell dedifferentiation
